Transcription factor: ARID3B (AT-rich interaction domain 3B)
Species: Homo sapiens
Database: ChEA3 tissue library, retina
Content: genes co-expressed with the factor in samples of this tissue

Co-expressed genes (300):
SCG3, TLCD3B, TERF2IP, FAM234B, SLC8A2, PPM1E, RCVRN, SYNJ1, MAP3K13, NOL4L, WASF3, ATCAY, CDHR1, DHRS7, CNTNAP2, AGAP1, EPB41, RD3, GABRB3, SVOP, CTBP2, PEX5L, SYT1, ATP1B2, MYT1,
RNF157, ZNF875, KCNH6, CILK1, MADD, SMAP2, CADM1, KCNG4, NLK, SLC17A7, PPP1R3E, DPF3, NEUROD1, VEZF1, ADCY1, CLMN, SRRM3, AP3B2, PCLO, LRRC37BP1, CBFA2T3, PHF21B, SLC12A6, CNGA3, BBS4,
NCOA1, SIN3A, PHYHIPL, RORA, NGRN, AFF2, WAC, CELF3, ZNF385B, EPB41L2, DUSP8, SGIP1, MAP2, RUNDC3A, ENDOV, ADCY5, GRAMD1B, CLASP1, NTNG2, UNC13A, CBLN1, MSI1, PCARE, NCOA2, MAST1,
DIRAS2, CERKL, FAM219B, AKNA, MAOA, PLXDC1, RUFY3, AAK1, TCEAL5, PDE4DIP, ANKRD33B, SEPTIN4, NDRG3, ABCG4, SNAP91, JMJD6, TSPAN7, PLEKHM3, COBLL1, SNHG33, PROM1, CELF6, KAT6A, DNM1, SLC35F1,
AC026369.1, LSM14A, ESRRG, PLCXD2, PCDHAC2, DNAJC18, ZNF33A, ZNF34, MLLT6, GABBR2, PPFIA2, LMAN1L, TMEM108, TBC1D24, CCDC181, SIK3, MXI1, SEPTIN6, CNRIP1, DOC2B, SPATA6, RPGR, PDE9A, GREM2, VMA12,
CH17-472G23.4, PCBP3, NAPB, CAMTA1, VPS36, MREG, ASB8, ARHGEF9, CCDC136, PRPF38A, LRRC4C, ENO2, CDK5R2, KCNAB3, OARD1, RP11-624J6.2, VAMP2, NECAP1, GDAP1, COX20, IQSEC1, LRIT3, ITSN1, FAM161B, CDK5R1,
TRBV26, SEZ6, LAG3, KCNH2, BPTF, EGFLAM, RPS6KL1, EZH1, CORO2B, ARHGAP42, GPBP1, PPIP5K1, CNTFR, CAMK1D, ARHGEF11, MEGF11, ST8SIA3, CASZ1, AMPH, GPATCH8, PDE6C, ZNF30, LINGO1, TLK2, ZFR2,
BCOR, CAMKK1, SCRN1, CHGB, ATP6V0A1, RTN3, CYTH1, PCBP4, TRIM3, HIPK1, BICRAL, ZNF516, PSKH2, RABL3, KIF2A, RAB11FIP4, TNRC6C, RHOT1, GNAI3, KCNB1, UNC13B, HS3ST3B1, KCNIP2, CPLX2, B3GAT2,
MYO3B, RERE, VSTM2A, ATP1A3, CEP120, TMEM145, STXBP1, SLITRK2, TULP1, BSN, CNGB1, TPD52, MPP4, DNAJC12, PAIP2B, CNGA4, ATP6V1B2, SKA2, MAK, EVL, KLC1, PGBD5, EML1, SCGB1C2, WDR17,
KMT2E, PDE6D, CELF4, PRDM2, PAIP2, TP53BP2, CECR2, RP11-382A20.3, PDZD2, TMED8, PSD, DNAJC27, ANKRD17, RGPD2, GNB3, GNB5, GRK3, RAB3C, ARHGAP32, CCDC92B, AFG3L1P, BRSK2, ASIC4, MGAT3, STX3,
DRD2, PDZPH1P, DSCAML1, OR13J1, LHFPL4, MCF2L, CACNA2D4, FAM76A, PDZD4, CRX, ASTN1, NXPH1, AKAP8L, ZNF609, FRY, TTC3P1, CACNG5, DTX1, POU6F1, TMEM132E, SMIM13, CABP5, ARL3, SH3GL2, ZNF883,
LDLRAD4, KIF3A, RPGRIP1, PPP2R2B, RIC3, PDE6H, AVL9, RCAN3, PPM1L, USP42, CPE, SSBP3, AC072052.7, ACVR1B, EPB41L5, MXD1, MAPRE2, PLCD4, TOMM70, PHF1, KDM5B, GRM6, TFCP2, JPH3, NCOA6
